Gene list: 18398031-S1
Species: Homo sapiens
Database: Enrichr library GeneSigDB
Study: PMID:18398031
Set type: gene signatures transcribed from tables of published papers
Resource: https://pubmed.ncbi.nlm.nih.gov/22110038/

Genes (9):
CASP7, GCLC, MAPK3, NNMT, EMP3, SSX2, PTP4A2, GTF2F2, C1R
